Organism: Mus musculus
Source: miEAA, NPInter mature

microRNAs (7):
mmu-miR-202-5p mmu-miR-331-3p mmu-miR-361-5p mmu-miR-7239-3p mmu-miR-760-3p mmu-miR-7a-5p mmu-miR-7b-5p

microRNA set: NONMMUG025509
